Transcription factor: TARDBP (TAR DNA binding protein) (part 1 of 4)
Species: Homo sapiens
Database: TFLink, small- and large-scale evidence

Targets (11482):
AAAS, AACS, AAGAB, AAK1, AAMDC, AAMP, AANAT, AAR2, AARS1, AARS2, AARSD1, AASDH, AASS, AATF, ABAT, ABCA2, ABCA3, ABCA4, ABCA5, ABCA7, ABCB10, ABCB4, ABCB6, ABCB7, ABCB8,
ABCB9, ABCC1, ABCC10, ABCC12, ABCC3, ABCC5, ABCD1, ABCD2, ABCD3, ABCD4, ABCE1, ABCF1, ABCF2, ABCF3, ABCG2, ABHD1, ABHD10, ABHD11, ABHD12, ABHD13, ABHD14A-ACY1, ABHD14B, ABHD15, ABHD16A, ABHD17A,
ABHD17B, ABHD17C, ABHD18, ABHD3, ABHD4, ABHD5, ABHD6, ABI1, ABI2, ABI3, ABITRAM, ABL1, ABL2, ABLIM2, ABLIM3, ABR, ABRACL, ABRAXAS2, ABT1, ABTB1, ABTB2, ACAA1, ACAA2, ACACA, ACAD10,
ACAD8, ACAD9, ACADM, ACADS, ACADSB, ACADVL, ACAN, ACAP1, ACAP2, ACAP3, ACAT1, ACAT2, ACBD3, ACBD4, ACBD5, ACBD6, ACBD7, ACCS, ACD, ACER1, ACER2, ACHE, ACIN1, ACKR2, ACKR3,
ACLY, ACO1, ACO2, ACOT12, ACOT13, ACOT4, ACOT7, ACOT8, ACOX1, ACOX3, ACP1, ACP2, ACP5, ACP6, ACSF2, ACSF3, ACSL3, ACSL4, ACSL6, ACSM5, ACSS2, ACTA2, ACTB, ACTG1, ACTL6A,
ACTL6B, ACTMAP, ACTN1, ACTN2, ACTN3, ACTN4, ACTR10, ACTR1A, ACTR1B, ACTR2, ACTR3, ACTR3B, ACTR3C, ACTR5, ACTR8, ACTRT3, ACVR1, ACVR1C, ACVR2A, ACVR2B, ACVRL1, ACY1, ACY3, ACYP1, ACYP2,
ADA, ADAM10, ADAM11, ADAM15, ADAM17, ADAM19, ADAM22, ADAM23, ADAM28, ADAM8, ADAM9, ADAMTS17, ADAMTS3, ADAMTS6, ADAMTSL2, ADAMTSL4, ADAMTSL5, ADAP2, ADAR, ADARB1, ADARB2, ADAT1, ADAT2, ADAT3, ADCK1,
ADCK5, ADCY10, ADCY3, ADCY7, ADD1, ADGRA3, ADGRB1, ADGRB3, ADGRD1, ADGRE3, ADGRE5, ADGRF3, ADGRG1, ADGRG3, ADGRG6, ADGRG7, ADGRL1, ADGRL2, ADGRV1, ADH5, ADHFE1, ADI1, ADIRF, ADK, ADM,
ADM2, ADNP, ADNP2, ADO, ADORA2A, ADPGK, ADPRH, ADPRHL1, ADPRM, ADPRS, ADRM1, ADSL, ADSS1, ADSS2, AEBP2, AFDN, AFF1, AFF3, AFF4, AFG1L, AFG2A, AFG2B, AFG3L2, AFMID, AFTPH,
AGA, AGAP1, AGAP2, AGAP3, AGBL2, AGBL3, AGBL4, AGBL5, AGFG1, AGFG2, AGGF1, AGK, AGL, AGO2, AGO3, AGO4, AGPAT1, AGPAT2, AGPAT3, AGPAT4, AGPAT5, AGPS, AGRN, AGTR1, AGTRAP,
AHCTF1, AHCY, AHCYL1, AHCYL2, AHDC1, AHI1, AHNAK, AHRR, AHSA1, AHSA2P, AICDA, AIDA, AIF1, AIF1L, AIFM1, AIFM2, AIG1, AIMP2, AIP, AIRIM, AJM1, AJUBA, AK1, AK4, AK6,
AK7, AK9, AKAP1, AKAP10, AKAP11, AKAP17A, AKAP19, AKAP3, AKAP5, AKAP7, AKAP8, AKAP8L, AKAP9, AKIP1, AKIRIN1, AKIRIN2, AKNA, AKR1A1, AKR1B1, AKR1B15, AKR1D1, AKR7A2, AKT1S1, AKT2, AKTIP,
ALAD, ALAS1, ALCAM, ALDH16A1, ALDH18A1, ALDH1A1, ALDH1A2, ALDH1B1, ALDH2, ALDH3A1, ALDH3A2, ALDH3B2, ALDH4A1, ALDH5A1, ALDH6A1, ALDH9A1, ALDOA, ALDOC, ALG1, ALG10, ALG10B, ALG11, ALG12, ALG13, ALG14,
ALG2, ALG3, ALG5, ALG6, ALG8, ALG9, ALK, ALKBH1, ALKBH2, ALKBH3, ALKBH4, ALKBH5, ALKBH6, ALKBH7, ALKBH8, ALMS1, ALOX12, ALOX5AP, ALOXE3, ALPK1, ALPL, ALS2, ALYREF, AMACR, AMBN,
AMBRA1, AMD1, AMDHD1, AMDHD2, AMER1, AMFR, AMH, AMIGO2, AMIGO3, AMMECR1, AMMECR1L, AMN, AMN1, AMOTL2, AMPD2, AMPD3, AMZ2, ANAPC1, ANAPC10, ANAPC11, ANAPC13, ANAPC15, ANAPC16, ANAPC2, ANAPC4,
ANAPC5, ANAPC7, ANG, ANGEL1, ANGEL2, ANGPTL4, ANGPTL6, ANK1, ANK2, ANKAR, ANKEF1, ANKFY1, ANKH, ANKHD1, ANKHD1-EIF4EBP3, ANKIB1, ANKLE1, ANKLE2, ANKMY1, ANKMY2, ANKRA2, ANKRD10, ANKRD11, ANKRD12, ANKRD13A,
ANKRD13B, ANKRD13C, ANKRD13C-DT, ANKRD13D, ANKRD16, ANKRD17, ANKRD18A, ANKRD23, ANKRD24, ANKRD26, ANKRD28, ANKRD29, ANKRD31, ANKRD33B, ANKRD34A, ANKRD36, ANKRD36B, ANKRD36C, ANKRD37, ANKRD39, ANKRD40, ANKRD42, ANKRD44, ANKRD46, ANKRD49,
ANKRD50, ANKRD52, ANKRD54, ANKRD6, ANKRD63, ANKRD65, ANKRD9, ANKS1A, ANKS3, ANKS6, ANKZF1, ANLN, ANO10, ANO3, ANO5, ANO6, ANO8, ANO9, ANP32A, ANP32B, ANP32E, ANPEP, ANTKMT, ANTXR1, ANTXRL,
ANXA11, ANXA2, ANXA2R, ANXA3, ANXA4, ANXA5, ANXA6, ANXA7, ANXA9, AOAH, AOPEP, AOX1, AP1AR, AP1B1, AP1G1, AP1G2, AP1M2, AP1S1, AP1S2, AP1S3, AP2A1, AP2A2, AP2B1, AP2M1, AP2S1,
AP3B1, AP3B2, AP3D1, AP3M1, AP3M2, AP3S1, AP3S2, AP4B1, AP4E1, AP4M1, AP4S1, AP5M1, AP5S1, AP5Z1, APAF1, APBA1, APBA3, APBB1, APBB1IP, APBB2, APBB3, APC, APC2, APCDD1L, APEH,
APELA, APEX1, APEX2, APH1A, API5, APIP, APLF, APLP1, APLP2, APMAP, APOA2, APOB, APOBEC3H, APOBR, APOC2, APOE, APOL1, APOL2, APOL6, APOLD1, APOM, APOO, APOOL, APP, APPBP2,
APPL1, APPL2, APRT, APTX, AQP1, AQP11, AQP6, AQP8, AQR, ARAP1, ARAP3, ARB2A, ARCN1, AREG, AREL1, ARF1, ARF3, ARF4, ARF5, ARF6, ARFGAP1, ARFGAP2, ARFGAP3, ARFGEF1, ARFGEF2,
ARFIP1, ARFIP2, ARFRP1, ARG2, ARGLU1, ARHGAP1, ARHGAP10, ARHGAP11A, ARHGAP11B, ARHGAP12, ARHGAP17, ARHGAP19, ARHGAP21, ARHGAP22, ARHGAP23, ARHGAP26, ARHGAP27, ARHGAP30, ARHGAP31, ARHGAP32, ARHGAP33, ARHGAP35, ARHGAP40, ARHGAP44, ARHGAP45,
ARHGAP5, ARHGDIA, ARHGDIB, ARHGEF1, ARHGEF10, ARHGEF11, ARHGEF12, ARHGEF16, ARHGEF17, ARHGEF18, ARHGEF25, ARHGEF28, ARHGEF3, ARHGEF37, ARHGEF40, ARHGEF5, ARHGEF7, ARHGEF9, ARID1A, ARID1B, ARID2, ARID3A, ARID3B, ARID4A, ARID4B,
ARID5A, ARID5B, ARIH1, ARIH2, ARIH2OS, ARK2C, ARK2N, ARL1, ARL10, ARL11, ARL14EP, ARL15, ARL16, ARL2, ARL2-SNX15, ARL2BP, ARL3, ARL4A, ARL4C, ARL4D, ARL5A, ARL5B, ARL6, ARL6IP1, ARL6IP4,
ARL6IP5, ARL6IP6, ARL8A, ARL8B, ARMC1, ARMC10, ARMC12, ARMC5, ARMC6, ARMC7, ARMC8, ARMC9, ARMCX5, ARMCX6, ARMH1, ARMH3, ARMH4, ARNT, ARPC1A, ARPC1B, ARPC2, ARPC3, ARPC4, ARPC4-TTLL3, ARPC5,
ARPC5L, ARPP19, ARRB1, ARRB2, ARRDC1, ARRDC2, ARRDC3, ARRDC4, ARSA, ARSB, ARSD, ARSG, ARSK, ART4, ART5, ARTN, ARV1, ARVCF, ASAH1, ASAH2B, ASAP2, ASAP3, ASB1, ASB13, ASB2,
ASB3, ASB4, ASB6, ASB7, ASB8, ASCC1, ASCC2, ASCC3, ASCL1, ASCL2, ASF1A, ASF1B, ASH1L, ASH2L, ASIC1, ASL, ASMT, ASMTL, ASNS, ASPH, ASPHD1, ASPHD2, ASPM, ASPSCR1, ASS1,
ASTL, ASTN2, ASXL1, ASXL3, ATAD2, ATAD2B, ATAD3A, ATAD3B, ATAD5, ATAT1, ATE1, ATF1, ATF2, ATF3, ATF4, ATF5, ATF6, ATF6B, ATF7, ATF7-NPFF, ATF7IP, ATF7IP2, ATG10, ATG101, ATG12,
ATG13, ATG14, ATG16L1, ATG16L2, ATG2A, ATG2B, ATG3, ATG4A, ATG4B, ATG4C, ATG4D, ATG5, ATG7, ATG9A, ATIC, ATL1, ATL2, ATL3, ATM, ATMIN, ATN1, ATOSA, ATOSB, ATOX1, ATP10D,
ATP11A, ATP11B, ATP11C, ATP13A1, ATP13A2, ATP13A3, ATP13A4, ATP1A1, ATP1B1, ATP1B3, ATP23, ATP2A2, ATP2A3, ATP2B1, ATP2B4, ATP2C1, ATP5F1A, ATP5F1B, ATP5F1D, ATP5F1E, ATP5IF1, ATP5MC1, ATP5MC2, ATP5MC3, ATP5ME,
ATP5MF, ATP5MF-PTCD1, ATP5MG, ATP5MJ, ATP5MK, ATP5PB, ATP5PD, ATP5PF, ATP5PO, ATP6AP1, ATP6AP1L, ATP6V0A1, ATP6V0A2, ATP6V0B, ATP6V0C, ATP6V0D1, ATP6V0E1, ATP6V0E2, ATP6V1A, ATP6V1B2, ATP6V1C1, ATP6V1D, ATP6V1E1, ATP6V1E2, ATP6V1F,
ATP6V1G1, ATP6V1G2, ATP6V1G2-DDX39B, ATP6V1H, ATP7A, ATP7B, ATP8A1, ATP8B2, ATP8B3, ATP9B, ATPAF1, ATPAF2, ATPSCKMT, ATR, ATRAID, ATRIP, ATRN, ATRX, ATXN1, ATXN1L, ATXN2, ATXN2L, ATXN3, ATXN7, ATXN7L1,
ATXN7L2, ATXN7L3, ATXN7L3B, AUH, AUNIP, AUP1, AURKA, AURKAIP1, AURKB, AUTS2, AVEN, AVL9, AVPI1, AVPR2, AXDND1, AXIN2, AZI2, AZIN1, B2M, B3GALNT2, B3GALT4, B3GALT6, B3GAT3, B3GLCT, B3GNT2,
B3GNT3, B3GNT4, B3GNT5, B3GNT6, B3GNT7, B3GNT8, B3GNT9, B4GALNT1, B4GALT1, B4GALT2, B4GALT3, B4GALT4, B4GALT5, B4GALT6, B4GALT7, B4GAT1, B9D1, B9D2, BABAM1, BACH1, BACH2, BAD, BAG1, BAG2, BAG3,
BAG4, BAG5, BAG6, BAHCC1, BAIAP2, BAIAP2L1, BAIAP3, BAK1, BAMBI, BANF1, BANK1, BANP, BAP1, BAP18, BARD1, BARHL1, BARX2, BASP1, BATF, BATF3, BAX, BAZ1A, BAZ1B, BAZ2A, BBC3,
BBIP1, BBLN, BBOF1, BBS1, BBS10, BBS12, BBS2, BBS4, BBS5, BBS9, BBX, BCAM, BCAN, BCAP29, BCAR1, BCAR3, BCAS2, BCAS3, BCAS4, BCAT1, BCAT2, BCCIP, BCDIN3D, BCHE, BCKDHA,
BCKDHB, BCKDK, BCL10, BCL11B, BCL2, BCL2A1, BCL2L1, BCL2L11, BCL2L12, BCL2L13, BCL2L14, BCL2L2, BCL3, BCL6, BCL6B, BCL7A, BCL7C, BCL9L, BCLAF1, BCOR, BCORL1, BCR, BCS1L, BDH2, BDP1,
BECN1, BEND3, BEND6, BEST1, BET1, BET1L, BFAR, BFSP1, BHLHA15, BHLHA9, BHLHE22, BHLHE40, BHLHE41, BHMT2, BICD1, BICD2, BICDL1, BICDL2, BICRA, BICRAL, BIN3, BIRC2, BIRC3, BIRC5, BIRC6,
BIVM, BIVM-ERCC5, BKGD, BLCAP, BLK, BLM, BLMH, BLNK, BLOC1S1, BLOC1S2, BLOC1S3, BLOC1S5, BLOC1S5-TXNDC5, BLOC1S6, BLTP1, BLTP2, BLTP3A, BLTP3B, BLVRB, BLZF1, BMAL1, BMAL2, BMF, BMI1, BMP1,
BMP2, BMP2K, BMP3, BMP4, BMP7, BMP8A, BMPER, BMPR1A, BMPR2, BMS1, BNIP1, BNIP2, BNIP3, BNIP3L, BNIP5, BOC, BOD1, BOD1L1, BOLA1, BOLA3, BOP1, BORA, BORCS5, BORCS6, BORCS7,
BORCS7-ASMT, BORCS8, BPGM, BPHL, BPNT1, BPTF, BRAF, BRAP, BRAT1, BRCA1, BRCA2, BRD1, BRD10, BRD2, BRD3, BRD3OS, BRD4, BRD7, BRD8, BRD9, BRF1, BRF2, BRI3, BRI3BP, BRIP1,
BRIX1, BRK1, BRME1, BRMS1, BRMS1L, BROX, BRPF1, BRPF3, BRSK1, BRWD1, BRWD3, BSCL2, BSDC1, BSG, BSN, BSND, BST2, BTAF1, BTBD1, BTBD10, BTBD18, BTBD19, BTBD2, BTBD9, BTD,
BTF3, BTF3L4, BTG1, BTG2, BTK, BTLA, BTN2A1, BTN2A2, BTN3A1, BTN3A2, BTNL8, BTRC, BUB1, BUB1B, BUB3, BUD13, BUD31, BYSL, BZW1, BZW2, C10orf143, C11orf21, C11orf24, C11orf42, C11orf65,
C11orf68, C11orf71, C11orf91, C11orf96, C11orf97, C11orf98, C12orf42, C12orf43, C12orf57, C12orf60, C14orf119, C14orf180, C14orf93, C15orf40, C15orf61, C15orf62, C16orf46, C16orf54, C16orf86, C16orf89, C16orf95, C17orf100, C17orf113, C17orf67, C17orf75,
C18orf21, C18orf32, C18orf54, C19orf12, C19orf25, C19orf38, C19orf44, C19orf47, C19orf48P, C19orf53, C19orf73, C19orf81, C1D, C1GALT1, C1orf105, C1orf115, C1orf116, C1orf122, C1orf141, C1orf159, C1orf167, C1orf174, C1orf21, C1orf232, C1orf35,
C1orf50, C1orf52, C1orf53, C1orf56, C1orf74, C1QBP, C1QL1, C1QL4, C1QTNF6, C1RL, C2, C20orf204, C20orf96, C21orf58, C21orf91, C22orf15, C22orf23, C22orf39, C22orf46P, C2CD2, C2CD2L, C2CD3, C2CD4A, C2CD4D, C2CD5,
C2orf15, C2orf42, C2orf68, C2orf69, C2orf76, C2orf81, C2orf92, C3, C3orf18, C3orf38, C3orf70, C3orf80, C3orf86P, C4orf33, C4orf36, C4orf46, C5AR1, C5orf15, C5orf22, C5orf34, C5orf47, C5orf52, C5orf63, C6orf120, C6orf47,
C6orf52, C6orf62, C6orf89, C7orf25, C8G, C8orf33, C8orf44, C8orf58, C8orf76, C8orf82, C8orf88, C9, C9orf40, C9orf43, C9orf72, C9orf78, C9orf85, CA1, CA11, CA12, CA13, CA14, CA2, CA8, CAAP1,
CAB39, CAB39L, CABIN1, CABLES1, CABLES2, CACFD1, CACNA1A, CACNA1F, CACNA1G, CACNA1S, CACNA2D1, CACNA2D4, CACNB2, CACNB3, CACNB4, CACNG2, CACNG7, CACTIN, CACYBP, CAD, CADM1, CADM4, CADPS2, CAGE1, CALB1,
CALCOCO1, CALCOCO2, CALCRL, CALHM1, CALHM2, CALM1, CALM2, CALM3, CALR, CALR3, CALU, CALY, CAMK1, CAMK1D, CAMK2D, CAMK2G, CAMK2N1, CAMK2N2, CAMKK1, CAMKK2, CAMKMT, CAMLG, CAMP, CAMSAP1, CAMSAP2,
CAMTA1, CAMTA2, CAND1, CAND2, CANT1, CANX, CAP1, CAP2, CAPG, CAPN1, CAPN10, CAPN12, CAPN14, CAPN15, CAPN5, CAPN7, CAPNS1, CAPRIN1, CAPRIN2, CAPS2, CAPZA1, CAPZA2, CAPZB, CARD19, CARD8,
CARD9, CARF, CARHSP1, CARINH, CARM1, CARMIL1, CARMIL2, CARMIL3, CARNMT1, CARS1, CARS2, CASC3, CASD1, CASK, CASKIN2, CASP1, CASP10, CASP2, CASP3, CASP6, CASP7, CASP8, CASP9, CASS4, CAST,
CASTOR1, CASTOR2, CASTOR3P, CASZ1, CAT, CATSPERD, CATSPERE, CATSPERG, CAVIN3, CBARP, CBFA2T2, CBFA2T3, CBFB, CBL, CBLB, CBLC, CBLL1, CBLN2, CBLN3, CBR1, CBR4, CBX1, CBX2, CBX3, CBX4,
CBX5, CBX6, CBX7, CBX8, CBY2, CC2D1A, CC2D1B, CCAR1, CCAR2, CCDC102A, CCDC102B, CCDC106, CCDC107, CCDC110, CCDC116, CCDC117, CCDC12, CCDC121, CCDC124, CCDC125, CCDC126, CCDC127, CCDC13, CCDC134, CCDC137,
CCDC138, CCDC14, CCDC142, CCDC146, CCDC148, CCDC149, CCDC15, CCDC150, CCDC157, CCDC159, CCDC163, CCDC167, CCDC171, CCDC174, CCDC175, CCDC177, CCDC18, CCDC183, CCDC184, CCDC187, CCDC188, CCDC191, CCDC194, CCDC198, CCDC22,
CCDC24, CCDC25, CCDC28A, CCDC28A-AS1, CCDC28B, CCDC3, CCDC30, CCDC38, CCDC39, CCDC40, CCDC42, CCDC43, CCDC47, CCDC50, CCDC51, CCDC57, CCDC59, CCDC6, CCDC61, CCDC66, CCDC69, CCDC7, CCDC71, CCDC71L, CCDC74A,
CCDC77, CCDC78, CCDC8, CCDC82, CCDC83, CCDC85B, CCDC85C, CCDC86, CCDC87, CCDC88A, CCDC88B, CCDC88C, CCDC9, CCDC90B, CCDC91, CCDC93, CCDC97, CCDC9B, CCHCR1, CCL15, CCL15-CCL14, CCL22, CCL25, CCL27, CCL3,
CCL5, CCM2, CCN1, CCN3, CCNA2, CCNB1, CCNB1IP1, CCNB2, CCNB3, CCNC, CCND1, CCND2, CCND3, CCNDBP1, CCNE1, CCNE2, CCNF, CCNG1, CCNG2, CCNH, CCNI, CCNI2, CCNJ, CCNJL, CCNK,
CCNL1, CCNL2, CCNT1, CCNT2, CCNY, CCNYL1, CCP110, CCPG1, CCR1, CCR5, CCR6, CCR7, CCR9, CCRL2, CCSAP, CCSER1, CCSER2, CCT2, CCT3, CCT4, CCT5, CCT6A, CCT6B, CCT7, CCT8,
CCZ1, CCZ1B, CD101, CD151, CD160, CD164, CD19, CD1D, CD22, CD24, CD244, CD248, CD27, CD274, CD276, CD28, CD2AP, CD2BP2, CD300A, CD300H, CD300LB, CD320, CD37, CD38, CD4,
CD40, CD44, CD46, CD48, CD52, CD53, CD55, CD58, CD59, CD63, CD68, CD69, CD70, CD72, CD74, CD79A, CD79B, CD80, CD83, CD86, CD8A, CD9, CD93, CD99, CD99L2,
CDADC1, CDAN1, CDC123, CDC14B, CDC16, CDC20, CDC20B, CDC23, CDC25A, CDC25B, CDC25C, CDC26, CDC27, CDC34, CDC37, CDC37L1, CDC40, CDC42, CDC42BPA, CDC42BPB, CDC42BPG, CDC42EP1, CDC42EP3, CDC42EP4, CDC42EP5,
CDC42SE1, CDC45, CDC50A, CDC5L, CDC6, CDC7, CDC73, CDCA2, CDCA3, CDCA4, CDCA5, CDCA7, CDCA7L, CDCA8, CDH15, CDH17, CDH2, CDH24, CDH3, CDHR3, CDHR5, CDIN1, CDIP1, CDIPT, CDK1,
CDK10, CDK11A, CDK11B, CDK12, CDK13, CDK14, CDK16, CDK17, CDK18, CDK19, CDK2, CDK2AP2, CDK4, CDK5, CDK5R1, CDK5RAP1, CDK5RAP2, CDK6, CDK7, CDK8, CDK9, CDKAL1, CDKL1, CDKL2, CDKL3,
CDKL5, CDKN1A, CDKN1B, CDKN1C, CDKN2A, CDKN2AIP, CDKN2C, CDKN2D, CDKN3, CDNF, CDON, CDPF1, CDR2, CDS1, CDS2, CDT1, CDV3, CDYL2, CEACAM21, CEACAM5, CEACAM7, CEBPA, CEBPB, CEBPD, CEBPE,
CEBPG, CEBPZ, CEBPZOS, CELF1, CELF3, CELF6, CELSR3, CEMIP, CEMP1, CENPA, CENPB, CENPBD1P, CENPC, CENPE, CENPF, CENPH, CENPK, CENPL, CENPM, CENPN, CENPO, CENPP, CENPQ, CENPS, CENPS-CORT,
CENPT, CENPU, CENPV, CENPW, CENPX, CEP104, CEP112, CEP120, CEP128, CEP131, CEP135, CEP152, CEP162, CEP164, CEP170, CEP170B, CEP19, CEP192, CEP20, CEP250, CEP290, CEP295, CEP350, CEP43, CEP44,
CEP55, CEP57, CEP57L1, CEP63, CEP68, CEP70, CEP72, CEP76, CEP78, CEP83, CEP85, CEP89, CEP95, CEP97, CEPT1, CERCAM, CERS5, CERT1, CES2, CES3, CETN3, CFAP107, CFAP126, CFAP161, CFAP184,
CFAP20, CFAP206, CFAP20DC, CFAP210, CFAP251, CFAP298, CFAP298-TCP10L, CFAP299, CFAP410, CFAP418, CFAP43, CFAP46, CFAP52, CFAP53, CFAP54, CFAP57, CFAP61, CFAP65, CFAP68, CFAP69, CFAP74, CFAP90, CFAP91, CFAP95, CFAP96,
CFAP97, CFAP97D1, CFAP99, CFDP1, CFL1, CFL2, CFLAR, CFP, CGAS, CGB2, CGB7, CGGBP1, CGRRF1, CHAC1, CHAC2, CHAF1A, CHAF1B, CHAMP1, CHCHD1, CHCHD10, CHCHD2, CHCHD3, CHCHD4, CHCHD5, CHCHD6,
CHCHD7, CHCT1, CHD1, CHD1L, CHD2, CHD3, CHD4, CHD6, CHD7, CHD8, CHD9, CHDH, CHEK1, CHEK2, CHERP, CHFR, CHGB, CHI3L2, CHIC2, CHID1, CHIT1, CHKA, CHKB, CHL1, CHLSN,
CHM, CHML, CHMP1B, CHMP2A, CHMP2B, CHMP3, CHMP4A, CHMP4B, CHMP4C, CHMP5, CHMP6, CHMP7, CHN1, CHORDC1, CHP1, CHPF, CHPF2, CHPT1, CHRAC1, CHRDL2, CHRNA5, CHRNB1, CHRNE, CHST10, CHST11,
CHST12, CHST2, CHST6, CHST7, CHSY1, CHTF18, CHTF8, CHTOP, CHUK, CHURC1, CHURC1-FNTB, CIAO1, CIAO2A, CIAO2B, CIAO3, CIAPIN1, CIB1, CIB2, CIBAR1, CIC, CILK1, CIMAP1B, CIMAP1C, CIMAP2, CIMAP3,
CIMIP5, CIP2A, CIPC, CIRBP, CIRSR, CISD1, CISD2, CISD3, CISH, CIT, CITED1, CITED2, CITED4, CIZ1, CKAP2, CKAP2L, CKAP5, CKLF, CKLF-CMTM1, CKS1B, CKS2, CLASP1, CLASP2, CLASRP, CLBA1,
CLCC1, CLCF1, CLCN2, CLCN3, CLCN6, CLCN7, CLCNKB, CLDN1, CLDN16, CLDN22, CLDN23, CLDN6, CLDN7, CLDND1, CLEC12B, CLEC16A, CLEC17A, CLEC2D, CLEC6A, CLEC7A, CLECL1, CLGN, CLHC1, CLIC1, CLIC2,
CLIC4, CLIC5, CLIC6, CLINT1, CLIP2, CLK1, CLK2, CLK3, CLK4, CLN3, CLN5, CLN6, CLN8, CLNK, CLNS1A, CLOCK, CLP1, CLPB, CLPP, CLPTM1, CLPTM1L, CLPX, CLSPN, CLSTN1, CLSTN2,
CLTA, CLTB, CLTC, CLTCL1, CLU, CLUH, CLUL1, CLYBL, CMAS, CMBL, CMC1, CMC2, CMIP, CMPK1, CMPK2, CMSS1, CMTM3, CMTM7, CMTR1, CMTR2, CNBD2, CNBP, CNDP2, CNEP1R1, CNGA1,
CNGA4, CNIH1, CNIH2, CNIH3, CNIH4, CNKSR1, CNN2, CNN3, CNNM2, CNNM3, CNNM4, CNOT1, CNOT10, CNOT11, CNOT12, CNOT2, CNOT3, CNOT4, CNOT6, CNOT6L, CNOT7, CNOT8, CNOT9, CNP, CNPPD1,
CNPY2, CNPY3, CNPY4, CNR1, CNR2, CNST, CNTD1, CNTNAP1, CNTRL, CNTROB, COA1, COA3, COA4, COA5, COA6, COA8, COASY, COBLL1, COG1, COG2, COG3, COG4, COG5, COG6, COG7,
COG8, COIL, COL16A1, COL19A1, COL20A1, COL23A1, COL27A1, COL4A4, COL5A1, COL6A1, COL9A2, COL9A3, COLEC11, COLGALT1, COLGALT2, COMMD1, COMMD10, COMMD2, COMMD3, COMMD3-BMI1, COMMD4, COMMD5, COMMD6, COMMD7, COMMD8,
COMMD9, COMT, COMTD1, COP1, COPA, COPB1, COPE, COPG1, COPG2, COPS2, COPS3, COPS4, COPS5, COPS6, COPS7A, COPS7B, COPS8, COPZ1, COQ10A, COQ10B, COQ2, COQ3, COQ4, COQ5, COQ6,
COQ7, COQ8A, COQ8B, COQ9, CORO1A, CORO1B, CORO1C, CORO2A, CORO6, CORO7, CORO7-PAM16, COTL1, COX10, COX11, COX14, COX15, COX16, COX17, COX18, COX19, COX20, COX4I1, COX5A, COX5B, COX6A1,
COX6B1, COX6C, COX7C, COX8A, COXFA4, COXFA4L2, COXFA4L3, CPAP, CPD, CPE, CPEB1, CPEB2, CPEB3, CPEB4, CPED1, CPLANE1, CPLANE2, CPLX1, CPLX2, CPNE1, CPNE2, CPNE3, CPNE7, CPNE8, CPO,
CPOX, CPPED1, CPQ, CPS1, CPSF1, CPSF2, CPSF3, CPSF4, CPSF6, CPSF7, CPT1A, CPT2, CPTP, CR1L, CR2, CRABP2, CRACR2B, CRADD, CRAMP1, CRAT, CRB2, CRB3, CRBN, CRCP, CREB1,
CREB3, CREB3L1, CREB3L2, CREB3L3, CREB3L4, CREBBP, CREBL2, CREBRF, CREBZF, CREG1, CRELD1, CRELD2, CREM, CRIM1, CRIP1, CRIP2, CRIP3, CRIPAK, CRIPT, CRIPTO, CRK, CRKL, CRLF1, CRLF2, CRLF3,
CRLS1, CROT, CRTAM, CRTAP, CRTC1, CRTC2, CRTC3, CRY1, CRY2, CRYBG2, CRYBG3, CRYL1, CRYM, CRYZ, CRYZL1, CS, CSAD, CSE1L, CSF1, CSF2RB, CSF3, CSGALNACT2, CSHL1, CSK, CSKMT,
CSMD3, CSNK1A1, CSNK1D, CSNK1G1, CSNK1G2, CSNK1G3, CSNK2A1, CSNK2A2, CSNK2B, CSPP1, CSRNP1, CSRNP2, CSRP1, CSRP2, CST3, CSTB, CSTF1, CSTF2, CSTF2T, CSTF3, CSTPP1, CT55, CTBP1, CTBP2, CTBS,
CTC1, CTCF, CTCFL, CTDNEP1, CTDP1, CTDSP1, CTDSP2, CTDSPL2, CTF1, CTH, CTIF, CTNNA1, CTNNB1, CTNNBIP1, CTNNBL1, CTNND1, CTNND2, CTNS, CTPS1, CTPS2, CTR9, CTSA, CTSB, CTSC, CTSH,
CTSK, CTSO, CTSS, CTSZ, CTTN, CTTNBP2NL, CTU1, CTU2, CTXN1, CTXN2, CUEDC1, CUEDC2, CUL2, CUL3, CUL4A, CUL5, CUL7, CUL9, CUTA, CUX1, CWC15, CWC22, CWC25, CWC27, CWF19L1,
CWF19L2, CXCL16, CXCL2, CXCR1, CXCR3, CXCR4, CXCR5, CXCR6, CXorf38, CXorf58, CXXC1, CXXC4, CYB561, CYB561A3, CYB561D1, CYB561D2, CYB5A, CYB5B, CYB5D1, CYB5D2, CYB5R1, CYB5R3, CYB5R4, CYB5R5, CYBA,
CYBB, CYBC1, CYBRD1, CYC1, CYCS, CYFIP1, CYFIP2, CYLD, CYP20A1, CYP24A1, CYP26A1, CYP2E1, CYP2R1, CYP46A1, CYP4V2, CYP51A1, CYP7B1, CYREN, CYRIA, CYRIB, CYS1, CYSLTR1, CYSRT1, CYSTM1, CYTH1,
CYTH2, CYTH4, CZIB, D2HGDH, DAAM1, DAB1, DACT1, DACT3, DAG1, DAGLA, DAGLB, DALRD3, DAND5, DAO, DAP3, DAPK1, DAPP1, DARS1, DARS2, DAXX, DAZAP1, DAZAP2, DBF4, DBF4B, DBI,
DBNDD2, DBP, DBR1, DBT, DCAF1, DCAF11, DCAF12, DCAF13, DCAF16, DCAF17, DCAF4, DCAF5, DCAF6, DCAF7, DCAF8, DCAKD, DCBLD2, DCDC2, DCHS1, DCK, DCLK1, DCLRE1A, DCLRE1B, DCLRE1C, DCP1A,
DCP1B, DCP2, DCPH1, DCPS, DCTD, DCTN1, DCTN2, DCTN3, DCTN4, DCTN5, DCTN6, DCTPP1, DCUN1D1, DCUN1D2, DCUN1D3, DCUN1D4, DCUN1D5, DDA1, DDAH2, DDB1, DDB2, DDHD1, DDHD2, DDI2, DDIAS,
DDIT3, DDIT4, DDN, DDOST, DDR1, DDR2, DDX1, DDX10, DDX11, DDX17, DDX18, DDX19A, DDX19B, DDX20, DDX21, DDX23, DDX24, DDX25, DDX27, DDX28, DDX31, DDX39A, DDX39B, DDX3X, DDX41,
DDX42, DDX46, DDX47, DDX49, DDX5, DDX50, DDX51, DDX52, DDX54, DDX55, DDX56, DDX59, DDX6, DDX60, DEAF1, DECR1, DECR2, DEDD, DEDD2, DEF6, DEK, DELE1, DENND11, DENND1A, DENND1B,
DENND2A, DENND2B, DENND2C, DENND2D, DENND3, DENND4A, DENND4B, DENND4C, DENND5B, DENND6A, DENND6B, DENR, DEPDC1, DEPDC1B, DEPDC4, DEPDC5, DEPP1, DEPTOR, DERA, DERL1, DERL2, DERL3, DERPC, DESI1, DESI2,
DET1, DEXI, DFFA, DFFB, DGAT1, DGAT2L6, DGCR2, DGCR6L, DGCR8, DGKA, DGKD, DGKE, DGKH, DGKI, DGKQ, DGLUCY, DGUOK, DHCR24, DHCR7, DHDDS, DHFR, DHFR2, DHODH, DHPS, DHRS1,
DHRS12, DHRS13, DHRS2, DHRS3, DHRS4, DHRS4L2, DHRSX, DHTKD1, DHX15, DHX16, DHX29, DHX30, DHX32, DHX33, DHX34, DHX35, DHX36, DHX38, DHX40, DHX57, DHX58, DHX8, DHX9, DIABLO, DIAPH1,
DIAPH2, DICER1, DIDO1, DIMT1, DIO1, DIP2A, DIP2B, DIPK1A, DIPK1B, DIPK2A, DIS3, DIS3L, DIS3L2, DISC1, DISP3, DIXDC1, DKC1, DLAT, DLD, DLEC1, DLEU1, DLG1, DLG2, DLG4, DLGAP1,
DLGAP4, DLGAP5, DLL1, DLL3, DLL4, DLST, DLX1, DLX2, DLX3, DLX4, DMAC2, DMAC2L, DMAP1, DMC1, DMGDH, DMKN, DMPK, DMRT2, DMTF1, DMWD, DMXL1, DMXL2, DNA2, DNAAF1, DNAAF10,
DNAAF11, DNAAF19, DNAAF2, DNAAF3, DNAAF5, DNAAF6, DNAAF8, DNAAF9, DNAH10, DNAH11, DNAH14, DNAH2, DNAH3, DNAH7, DNAI1, DNAI3, DNAI4, DNAI7, DNAJA1, DNAJA2, DNAJA3, DNAJB1, DNAJB11, DNAJB12, DNAJB13,
DNAJB14, DNAJB2, DNAJB4, DNAJB5, DNAJB6, DNAJB9, DNAJC1, DNAJC10, DNAJC11, DNAJC13, DNAJC14, DNAJC16, DNAJC17, DNAJC18, DNAJC19, DNAJC2, DNAJC21, DNAJC22, DNAJC24, DNAJC25, DNAJC25-GNG10, DNAJC27, DNAJC28, DNAJC3, DNAJC30,
DNAJC5, DNAJC7, DNAJC8, DNAL1, DNASE1, DNASE1L1, DNASE1L3, DNASE2, DNHD1, DNLZ, DNM1, DNM1L, DNM2, DNMT1, DNMT3A, DNMT3B, DNPEP, DNPH1, DNTTIP1, DNTTIP2, DOC2A, DOCK10, DOCK11, DOCK2, DOCK4,
DOCK6, DOCK7, DOCK8, DOCK9, DOHH, DOK1, DOK2, DOK4, DOK7, DOLK, DOLPP1, DONSON, DOP1A, DOP1B, DORIP1, DOT1L, DPAGT1, DPCD, DPF1, DPF2, DPH1, DPH2, DPH3, DPH5, DPH6,
DPH7, DPM1, DPM2, DPM3, DPP3, DPP4, DPP7, DPP8, DPP9, DPY19L3, DPY19L4, DPY30, DPYSL2, DPYSL3, DPYSL5, DQX1, DR1, DRAM1, DRAM2, DRAP1, DRAXIN, DRC10, DRC2, DRC3, DRC4,
DRC5, DRC7, DRC8, DRC9, DRG1, DRG2, DROSHA, DSC2, DSCAML1, DSCC1, DSE, DSG2, DSN1, DST, DSTN, DSTYK, DTD1, DTD2, DTHD1, DTL, DTNA, DTNBP1, DTWD1, DTWD2, DTX1,
DTX3L, DTX4, DTYMK, DUS1L, DUS2, DUS3L, DUS4L, DUSP1, DUSP10, DUSP11, DUSP12, DUSP14, DUSP15, DUSP16, DUSP19, DUSP2, DUSP22, DUSP28, DUSP3, DUSP4, DUSP5, DUSP6, DUSP7, DUSP8, DUT,
DVL1, DVL2, DVL3, DXO, DYM, DYNC1H1, DYNC1I2, DYNC1LI1, DYNC2H1, DYNC2I1, DYNC2I2, DYNC2LI1, DYNLL1, DYNLL2, DYNLRB1, DYNLRB2, DYNLT1, DYNLT2, DYNLT2B, DYNLT3, DYNLT4, DYRK1A, DYRK1B, DYRK2, DYRK3,
DYRK4, DZANK1, DZIP1L, DZIP3, E2F1, E2F2, E2F3, E2F4, E2F5, E2F6, E2F7, E2F8, E4F1, EAF1, EAF2, EAPP, EARS2, EBAG9, EBF1, EBF4, EBI3, EBPL, ECD, ECE1, ECE2,
ECH1, ECHDC1, ECHDC2, ECI1, ECI2, ECM1, ECPAS, ECSIT, ECT2, EDC3, EDC4, EDEM1, EDEM2, EDEM3, EDF1, EDN1, EDN2, EDRF1, EEA1, EED, EEF1A1, EEF1AKMT2, EEF1AKMT4, EEF1AKMT4-ECE2, EEF1B2,
EEF1D, EEF1E1, EEF1G, EEF2, EEF2K, EEF2KMT, EEFSEC, EEIG1, EEIG2, EEPD1, EFCAB11, EFCAB13, EFCAB14, EFCAB5, EFCAB6, EFCAB7, EFEMP2, EFHB, EFHC1, EFHD1, EFHD2, EFL1, EFNA1, EFNA3, EFNA4,
EFNA5, EFNB2, EFR3A, EFS, EFTUD2, EGFL7, EGLN2, EGLN3, EGR1, EGR3, EHBP1L1, EHD1, EHD2, EHD3, EHD4, EHHADH, EHMT1, EHMT2, EI24, EID1, EID2, EID2B, EIF1, EIF1AD, EIF1B,
EIF2A, EIF2AK1, EIF2AK3, EIF2AK4, EIF2B1, EIF2B3, EIF2B4, EIF2B5, EIF2D, EIF2S1, EIF2S2, EIF2S3, EIF3A, EIF3B, EIF3D, EIF3E, EIF3F, EIF3G, EIF3H, EIF3J, EIF3K, EIF3L, EIF3M, EIF4A1, EIF4A2
